microRNA set: RNA localization to chromatin (GO:1990280)
Species: Mus musculus
Database: miEAA, GO Annotations indirect mature

microRNAs (1):
- mmu-miR-136-5p
